# Jejunum

Organism: Rattus norvegicus
Source: miEAA, Published expressed tissue mature

microRNAs (262):
rno-let-7a-1-3p, rno-let-7a-5p, rno-let-7b, rno-let-7b-3p, rno-let-7c-5p, rno-let-7d, rno-let-7d-3p, rno-let-7e, rno-let-7f-5p, rno-let-7i, rno-miR-1-3p, rno-miR-1-5p, rno-miR-100-5p, rno-miR-101a-3p, rno-miR-101b-3p, rno-miR-103-3p, rno-miR-106b-5p, rno-miR-107-3p, rno-miR-10a-5p, rno-miR-10b-5p, rno-miR-1188-3p, rno-miR-122-5p, rno-miR-1224, rno-miR-1249, rno-miR-125a-3p,
rno-miR-125a-5p, rno-miR-125b-5p, rno-miR-126a-3p, rno-miR-126a-5p, rno-miR-128-3p, rno-miR-129-1-3p, rno-miR-129-2-3p, rno-miR-130a-3p, rno-miR-130b-3p, rno-miR-130b-5p, rno-miR-132-3p, rno-miR-133b-3p, rno-miR-133c, rno-miR-134-3p, rno-miR-134-5p, rno-miR-135a-5p, rno-miR-135b-5p, rno-miR-136-5p, rno-miR-139-3p, rno-miR-139-5p, rno-miR-140-3p, rno-miR-140-5p, rno-miR-141-3p, rno-miR-142-3p, rno-miR-142-5p,
rno-miR-143-3p, rno-miR-144-5p, rno-miR-145-5p, rno-miR-146a-5p, rno-miR-146b-5p, rno-miR-147, rno-miR-148b-3p, rno-miR-150-3p, rno-miR-150-5p, rno-miR-151-5p, rno-miR-152-3p, rno-miR-15b-3p, rno-miR-15b-5p, rno-miR-16-5p, rno-miR-17-5p, rno-miR-181a-1-3p, rno-miR-181a-5p, rno-miR-181b-5p, rno-miR-181c-5p, rno-miR-181d-5p, rno-miR-182, rno-miR-183-3p, rno-miR-183-5p, rno-miR-185-5p, rno-miR-186-5p,
rno-miR-188-5p, rno-miR-18a-5p, rno-miR-190a-3p, rno-miR-190a-5p, rno-miR-191a-3p, rno-miR-192-3p, rno-miR-192-5p, rno-miR-193a-3p, rno-miR-194-3p, rno-miR-194-5p, rno-miR-1949, rno-miR-195-5p, rno-miR-196a-5p, rno-miR-196b-5p, rno-miR-196c-3p, rno-miR-196c-5p, rno-miR-199a-3p, rno-miR-199a-5p, rno-miR-19a-3p, rno-miR-19b-3p, rno-miR-200a-3p, rno-miR-200a-5p, rno-miR-200b-3p, rno-miR-200b-5p, rno-miR-200c-3p,
rno-miR-202-3p, rno-miR-202-5p, rno-miR-203a-3p, rno-miR-204-5p, rno-miR-205, rno-miR-208a-5p, rno-miR-20a-3p, rno-miR-20a-5p, rno-miR-20b-5p, rno-miR-21-3p, rno-miR-21-5p, rno-miR-210-3p, rno-miR-211-3p, rno-miR-211-5p, rno-miR-212-3p, rno-miR-214-3p, rno-miR-215, rno-miR-218a-5p, rno-miR-219a-5p, rno-miR-22-3p, rno-miR-22-5p, rno-miR-221-3p, rno-miR-223-3p, rno-miR-224-5p, rno-miR-23a-3p,
rno-miR-23a-5p, rno-miR-23b-3p, rno-miR-24-2-5p, rno-miR-24-3p, rno-miR-25-3p, rno-miR-26a-5p, rno-miR-26b-3p, rno-miR-26b-5p, rno-miR-27a-3p, rno-miR-27b-3p, rno-miR-28-5p, rno-miR-290, rno-miR-296-5p, rno-miR-298-5p, rno-miR-2985, rno-miR-29a-3p, rno-miR-29a-5p, rno-miR-29b-3p, rno-miR-29c-3p, rno-miR-29c-5p, rno-miR-300-5p, rno-miR-301a-3p, rno-miR-301b-3p, rno-miR-3085, rno-miR-30a-3p,
rno-miR-30a-5p, rno-miR-30b-3p, rno-miR-30b-5p, rno-miR-30c-1-3p, rno-miR-30c-2-3p, rno-miR-30c-5p, rno-miR-30d-3p, rno-miR-30d-5p, rno-miR-30e-3p, rno-miR-30e-5p, rno-miR-31a-3p, rno-miR-31a-5p, rno-miR-32-5p, rno-miR-320-3p, rno-miR-322-5p, rno-miR-324-3p, rno-miR-324-5p, rno-miR-326-3p, rno-miR-327, rno-miR-328a-3p, rno-miR-328a-5p, rno-miR-33-3p, rno-miR-33-5p, rno-miR-331-3p, rno-miR-331-5p,
rno-miR-338-3p, rno-miR-340-3p, rno-miR-340-5p, rno-miR-342-3p, rno-miR-342-5p, rno-miR-345-3p, rno-miR-345-5p, rno-miR-347, rno-miR-34a-5p, rno-miR-34b-5p, rno-miR-34c-5p, rno-miR-352, rno-miR-3544, rno-miR-3547, rno-miR-3549, rno-miR-3557-3p, rno-miR-3558-3p, rno-miR-3559-5p, rno-miR-3562, rno-miR-3564, rno-miR-3573-3p, rno-miR-3584-5p, rno-miR-3588, rno-miR-3593-3p, rno-miR-361-5p,
rno-miR-362-3p, rno-miR-362-5p, rno-miR-363-3p, rno-miR-365-3p, rno-miR-369-5p, rno-miR-370-3p, rno-miR-374-5p, rno-miR-375-3p, rno-miR-378a-3p, rno-miR-378a-5p, rno-miR-409a-3p, rno-miR-423-5p, rno-miR-425-5p, rno-miR-429, rno-miR-449a-5p, rno-miR-450a-5p, rno-miR-451-5p, rno-miR-455-3p, rno-miR-455-5p, rno-miR-466b-2-3p, rno-miR-466b-3p, rno-miR-466b-5p, rno-miR-483-3p, rno-miR-483-5p, rno-miR-484,
rno-miR-490-3p, rno-miR-494-3p, rno-miR-497-5p, rno-miR-499-5p, rno-miR-500-3p, rno-miR-505-3p, rno-miR-505-5p, rno-miR-511-3p, rno-miR-532-3p, rno-miR-532-5p, rno-miR-582-3p, rno-miR-582-5p, rno-miR-598-3p, rno-miR-652-3p, rno-miR-652-5p, rno-miR-664-1-5p, rno-miR-664-3p, rno-miR-667-3p, rno-miR-672-5p, rno-miR-674-3p, rno-miR-678, rno-miR-702-3p, rno-miR-7a-1-3p, rno-miR-7a-5p, rno-miR-7b,
rno-miR-802-5p, rno-miR-872-5p, rno-miR-874-3p, rno-miR-877, rno-miR-92a-3p, rno-miR-92b-3p, rno-miR-93-5p, rno-miR-96-5p, rno-miR-98-5p, rno-miR-99a-5p, rno-miR-99b-5p, rno-miR-9a-5p
